Relations of Homo sapiens ZAR1L in curated interaction databases, through Pathway Commons

ZAR1L interacts with ANGEL1 (BioGRID) [PMID 33961781]; BCL2L1 (BioGRID) [PMID 33961781]; BCL2L11 (BioGRID) [PMID 33961781]; CDK5RAP2 (BioGRID) [PMID 33961781]; CLUH (BioGRID) [PMID 33961781]; ELAVL2 (BioGRID) [PMID 33961781]; EML3 (BioGRID) [PMID 33961781]; FAM117A (BioGRID) [PMID 33961781]; FAM83D (BioGRID) [PMID 33961781]; GLCCI1 (BioGRID) [PMID 33961781]; GPHN (BioGRID) [PMID 33961781]; HMBOX1 (BioGRID) [PMID 33961781]; MCL1 (BioGRID) [PMID 33961781]; MIGA1 (BioGRID) [PMID 33961781]; PXN (BioGRID) [PMID 33961781]; SECISBP2L (BioGRID) [PMID 33961781].